# oxidoreductase activity, acting on the CH-CH group of donors, NAD or NADP as acceptor

Organism: Canis lupus familiaris
Source: Gene Ontology annotations
Aspect: molecular function
Evidence codes: IEA electronic annotation

Catalysis of an oxidation-reduction (redox) reaction in which a CH-CH group acts as a hydrogen or electron donor and reduces NAD or NADP.

Genes annotated directly: enables, IEA (9):
BDH2, DECR2, DHCR24, DHCR7, LBR, PTGR1, PTGR2, SRD5A3, TM7SF2

Further genes annotated to more specific terms (21):
- A0A8I3N0C6
- A0A8I3P426
- BLVRA (biliverdin reductase A)
- BLVRB (biliverdin reductase B)
- DECR1 (2,4-dienoyl-CoA reductase 1)
- DHDH (dihydrodiol dehydrogenase)
- DHRSX (dehydrogenase/reductase X-linked)
- DPYD (dihydropyrimidine dehydrogenase)
- DUS1L (dihydrouridine synthase 1 like)
- DUS2 (dihydrouridine synthase 2)
- DUS3L (dihydrouridine synthase 3 like)
- DUS4L (dihydrouridine synthase 4 like)
- FASN (fatty acid synthase)
- LOC119874618 (aldo-keto reductase family 1 member D1)
- LOC119874631 (aldo-keto reductase family 1 member D1-like)
- MECR (mitochondrial trans-2-enoyl-CoA reductase)
- PECR (peroxisomal trans-2-enoyl-CoA reductase)
- PTGR3 (prostaglandin reductase 3)
- SRD5A1 (steroid 5 alpha-reductase 1)
- SRD5A2 (steroid 5 alpha-reductase 2)
- TECR (trans-2,3-enoyl-CoA reductase)

Identifier: GO:0016628
Parent terms: is a oxidoreductase activity, acting on the CH-CH group of donors
Child terms with annotated genes: Delta24(24-1) sterol reductase activity (1); biliverdin reductase [NAD(P)H] activity (2); 2,4-dienoyl-CoA reductase (NADPH) activity (2); enoyl-[acyl-carrier-protein] reductase [NAD(P)H] activity (2); dihydropyrimidine dehydrogenase (NADP+) activity (1); trans-2-enoyl-CoA reductase (NADPH) activity (3); 2-alkenal reductase [NAD(P)H] activity (1); enone reductase activity (5); trans-1,2-dihydrobenzene-1,2-diol dehydrogenase activity (1); 15-oxoprostaglandin 13-reductase [NAD(P)+] activity (3); 7-dehydrocholesterol reductase activity (1); Delta14-sterol reductase activity (2); Delta24-sterol reductase activity (1); polyprenol reductase activity (1); very-long-chain enoyl-CoA reductase activity (1); RNA dihydrouridine synthase activity (4); polyprenol dehydrogenase (NAD+) activity (1); dolichal reductase (NADPH) activity (1); polyprenal reductase activity (1)
